Organism: Drosophila melanogaster
Source: FlyBase phenotype annotations (phenotypic class, or the anatomical structure affected)

Genes whose perturbation gives this phenotype (17):
- Blimp-1 (Blimp-1): Blimp-1<KG09531> (embryonic stage 17) PMID:26836303
- Btk (Bruton tyrosine kinase): Btk<k05610> PMID:16469972; Btk<k05610> (embryonic stage 17) PMID:26836303
- DAAM (Dishevelled Associated Activator of Morphogenesis): DAAM<Ex68> PMID:16469972; DAAM<Ex68> (embryonic stage 17) PMID:26836303
- Hr3 (Hormone receptor 3): Hr3<G60S> PMID:10419696; Hr3<22-35> PMID:10419696
- kkv (krotzkopf verkehrt): kkv<1> (embryonic stage 17) PMID:26836303
- Lac (Lachesin): Lac<unspecified> PMID:16682215
- mmy (mummy): mmy<unspecified> PMID:16277981
- obst-A (obstructor-A): obst-A<unspecified> PMID:22544743
- peb (pebbled): peb<hnt-1> PMID:10694415; peb<1142> PMID:10694415
- pio (piopio): pio<17C> (embryonic stage) PMID:37872795; pio<5M> (embryonic stage) PMID:37872795
- Sec23 (Secretory 23): Sec23<9G> (first instar larval stage) PMID:20520821
- Sec24CD (Secretory 24CD): Sec24CD<IP> (first instar larval stage) PMID:20520821
- sinu (sinuous): sinu<nwu7> PMID:14734539
- Src42A (Src oncogene at 42A): Src42A<E1> PMID:16469972
- Taldo (Transaldolase): tal<pri-3> (embryonic stage 17) PMID:26836303
- tpr (tracheal-prostasin): tpr<D1> (embryonic stage 17) PMID:30601807
- ttk (tramtrack): ttk<D2-50> PMID:17881489

Further genes annotated to more specific terms (2):
- Mmp1 (Matrix metalloproteinase 1)
- uif (uninflatable)

Phenotype: taenidial fold
A specialization of the cuticular lining of the trachea consisting of annular or helical ridges that project into the tracheal lumen (their precise pattern varies along trachea). They prevent the collapse of branches while allowing them to expand and contract along their length, like the corrugated hose of a vacuum cleaner.
Identifier: FBbt:00005046
Parent terms: is a cuticular specialization; part of tracheal section
Child terms with annotated genes: taenidium (6)
